# AUY954

Organism: Homo sapiens
Source: Probes & Drugs

Targets (5):
- S1PR2 (sphingosine-1-phosphate receptor 2): agonist; biochemical pActivity 4.85
- S1PR5 (sphingosine-1-phosphate receptor 5): agonist; biochemical pActivity 6.47
- S1PR4 (sphingosine-1-phosphate receptor 4): agonist; biochemical pActivity 5.5
- S1PR3 (sphingosine-1-phosphate receptor 3): agonist; biochemical pActivity 5.93
- S1PR1 (sphingosine-1-phosphate receptor 1): agonist; biochemical pActivity 8.92; cellular pActivity 8.92
